Relations of Homo sapiens LILRA6 in curated interaction databases, through Pathway Commons

LILRA6 interacts with ANK3 (BioGRID) [PMID 28514442, 33961781]; CHRNA1 (BioGRID) [PMID 32296183]; FAM171A2 (BioGRID) [PMID 28514442, 33961781]; GRID1 (BioGRID) [PMID 32296183]; KCTD21 (BioGRID) [PMID 28514442, 33961781]; LILRA3 (BioGRID) [PMID 33961781]; LILRB3 (IntAct/BioGRID) [PMID 28514442, 33961781]; LRRC34 (BioGRID) [PMID 28514442, 33961781]; METAP2 (BioGRID) [PMID 28514442, 33961781]; RPL38 (BioGRID) [PMID 32296183]; TMEM192 (BioGRID) [PMID 28514442, 33961781]; TUBB7P (BioGRID) [PMID 33961781].